developmental and epileptic encephalopathy 120
Danio rerio, Alliance of Genome Resources disease annotations

A developmental and epileptic encephalopathy that is characterized by severe infantile epilepsy, developmental delay, and intellectual disability and that has material basis in heterozygous mutation in the BAIAP2 gene on chromosome 17q25.

Identifier: DOID:0051089
Synonyms: DEE120
Parent terms: is a autosomal dominant disease; is a developmental and epileptic encephalopathy
Evidence codes: IEA electronic annotation

Associated genes (2):
- baiap2a (BAR/IMD domain containing adaptor protein 2a): implicated via orthology, IEA based on BAIAP2 (Hsa)
- baiap2b (BAR/IMD domain containing adaptor protein 2b): implicated via orthology, IEA based on BAIAP2 (Hsa)
